keratan sulfate proteoglycan biosynthetic process
Rattus norvegicus, Gene Ontology annotations

The chemical reactions and pathways resulting in the formation of keratan sulfate proteoglycans, which consist of a core protein linked to a keratan sulfate glycosaminoglycan. The keratan sulfate chain is composed of the repeating disaccharide unit beta-(1,4)-N-acetyl-D-glucosamine-beta-(1,3)-galactose, both of which can be sulfated. Keratan sulfate chains can be covalently linked either to an asparagine residue (N-linked) of the core protein via a high mannose oligasacccharide linker or to serine/threonine residues (O-linked) of the core protein via a core 2 type-linker.

Identifier: GO:0018146
Synonyms: keratan sulfate anabolism; keratan sulfate biosynthesis; keratan sulfate formation; keratan sulfate synthesis; keratan sulphate biosynthesis; keratan sulphate biosynthetic process
Parent terms: is a proteoglycan biosynthetic process; is a keratan sulfate proteoglycan metabolic process
Aspect: biological process
Evidence codes: IBA biological aspect of ancestor; IEA electronic annotation; ISO sequence orthology; ISS sequence or structural similarity

Genes annotated directly (4):
- Chst1 (carbohydrate sulfotransferase 1): involved in, ISS; ISO
- Chst6 (carbohydrate sulfotransferase 6): involved in, IBA; ISO
- B3gnt7 (UDP-GlcNAc:betaGal beta-1,3-N-acetylglucosaminyltransferase 7): involved in, ISS; IBA; IEA; ISO
- B4galt4 (beta-1,4-galactosyltransferase 4): involved in, ISS; IEA; ISO
